mitotic DNA replication checkpoint signaling
Drosophila melanogaster, Gene Ontology annotations

A signal transduction process that contributes to a mitotic DNA replication checkpoint.

Identifier: GO:0033314
Synonyms: mitotic cell cycle DNA replication checkpoint; mitotic DNA replication checkpoint; S-M checkpoint; S-M DNA replication checkpoint; signal transduction involved in S-M checkpoint
Parent terms: is a DNA replication checkpoint signaling; is a mitotic DNA integrity checkpoint signaling; is a mitotic G2/M transition checkpoint
Aspect: biological process
Evidence codes: IBA biological aspect of ancestor; IEA electronic annotation; IMP mutant phenotype; NAS non-traceable author statement

Genes annotated directly (11):
- Cdc7 (Cdc7 kinase): involved in, NAS PMID:25451925
- CG11839 (uncharacterized protein): involved in, IBA
- chif (chiffon): involved in, NAS PMID:25451925
- Claspin (claspin): involved in, IMP PMID:22796626; IBA
- Dsor1 (Downstream of raf1): involved in, IMP PMID:17011495
- grp (grapes): involved in, IMP PMID:22796626; IMP PMID:9197245; IEA
- Hus1-like (Hus1-like): involved in, IBA
- mei-41 (meiotic 41): involved in, IMP PMID:22796626
- mus101 (mutagen-sensitive 101): involved in, IMP PMID:22796626; IBA
- mus304 (mutagen-sensitive 304): involved in, IMP PMID:22796626
- Rad17 (Rad17): involved in, IBA

Complexes and other annotated entities (1):
- DBF4-dependent Cdc7 kinase complex: involved in, NAS PMID:25451925
